# sodium chloride chemotaxis defective WBPhenotype:0001084

Organism: Caenorhabditis elegans
Source: WormEnrichr library Phenotypes WormBase 2018
Set type: genes associated with a phenotype

Genes (27):
osm-3 ptl-1 egl-32 F26D11.17 vab-3 C42D8.13 che-10 daf-19 apl-1 che-11 ncs-1 unc-86 che-6 tax-4 che-1 che-12 che-14 che-13 osm-6 tax-2 osm-1 egl-4 F36F2.1 daf-6 che-3
che-7 ttx-7
